# aspartyl-glutamyl-valyl-aspartal

Organism: Homo sapiens
Source: Harmonizome dataset CTD Gene-Chemical Interactions
Set type: chemical
Association: gene-chemical associations by manual literature curation
Measurement: association by literature curation

Genes (10):
AKT1, BCL2, CASP1, CASP3, GCLC, MAP3K1, MAPK8, PARP1, PPP2CA, PPP2R1A

Link: http://ctdbase.org/detail.go?type=chem&acc=C108637
